# PMC2633067__F2a

Organism: Homo sapiens
Source: Harmonizome dataset PFOCR Pathway Figure Associations 2024
Set type: pathway
Association: protein-pathway associations extracted from figures in published literature
Measurement: association by literature curation

Beyond Good and Evil in the Oral Cavity: Insights into Host-Microbe Relationships Derived from Transcriptional Profiling of Gingival Cells (Pathway Figure Optical Character Recognition, )

Genes (9):
PXN, ABI2, F2, VCL, CA1, DOCK10, RHO, INS, APC

Study: PMC2633067
Link: https://pfocr.wikipathways.org/figures/PMC2633067__F2a.html
